Organism: Rattus norvegicus
Source: miEAA, GO Annotations indirect mature

microRNAs (2):
- rno-miR-187-3p
- rno-miR-450a-5p

microRNA set: negative regulation of mRNA splicing, via spliceosome (GO:0048025)
